# PMC8526564-Data Sheet 2.xlsx-Table S7-Table S7 Embryonic Up-Regulated Genes In Skeletal Muscle Development SRA Database With Accession Number PRJNA516545

Organism: Homo sapiens
Source: Enrichr library Rummagene signatures
Set type: gene sets mined from supplementary tables of open-access papers
Resource: https://rummagene.com/

Labelled up (701):
AARSD1, ABCA8, ABCC5, ABCC9, ACE, ACTA1, ACVRL1, ADAMTS13, ADAMTSL5, ADCY9, ADGRL4, ADH1A, ADH1B, ADH1C, ADIPOQ, ADRA1B, ADRB1, ADRB2, ADSL, ADSS1, AFAP1L1, AFF1, AGBL4, AGPAT2, AK1,
AKAP6, AKAP7, ALOX5, ALPK2, AMOTL1, ANGPT4, ANGPTL2, ANK1, ANK3, ANKRD11, ANKRD33B, ANKS1A, ANKS1B, ANO8, ANTKMT, ANXA1, ANXA2, ANXA2P2, AOX1, APLNR, APOA1, APOBEC2, AR, ARHGAP36, ARHGEF37,
ARHGEF9, ARRDC1, ARRDC2, ARX, ASB15, ASB2, ASB5, ATCAY, ATF3, ATF7, ATP1B4, ATP2A1, ATP2C2, ATP5F1D, ATP6V0A1, BAG3, BAHCC1, BATF, BBS10, BCAR3, BCAS3, BCKDHA, BCKDHB, BCL2, BCL6,
BCORL1, BDNF, BHLHA15, BHLHE40, BNIP3, BTC, BTG2, C1QTNF1, C1QTNF2, CA3, CACNA1S, CACNA2D1, CACNG1, CACNG5, CAND2, CAPG, CAPN1, CAPN6, CASKIN2, CAV1, CAV2, CAVIN1, CAVIN2, CAVIN4, CCDC112,
CCDC141, CCDC91, CCNI, CCPG1, CD151, CD36, CD74, CD81, CD9, CD93, CDH13, CDKN2AIP, CDKN2C, CEBPB, CEBPD, CFD, CFHR1, CFHR2, CFTR, CIDEA, CILK1, CILP, CKM, CLDN19, CLDN5,
CMYA5, CNGA3, CNKSR1, CNN1, CNP, COBL, COCH, COL15A1, COL16A1, COL18A1, COL1A1, COL28A1, COL4A1, COL4A2, COMP, COMT, COQ8A, CORO6, CPEB3, CPEB4, CPM, CPNE3, CPNE9, CPQ, CPS1,
CRACR2A, CREBRF, CREG1, CRIP1, CSF2RB, CSRP3, CTBS, CTSK, CUTA, CXCL12, CYBRD1, CYP2D6, CYP2D7, CYP4V2, CYSTM1, DAB2IP, DAPK3, DCAF6, DDIT4, DECR1, DENND1B, DENND2C, DES, DGAT2, DHRS7C,
DMTN, DNAH3, DNAH9, DNAJB4, DNAJB5, DPEP1, DPT, DRC9, DTNA, DUSP10, DUSP23, DUSP26, DUSP8, DYRK2, DYSF, DZIP1, ECM2, EDA2R, EEF1A1, EEF1A1P5, EEF1A2, EFEMP1, EFHD2, EGF, EGFL7,
EGR1, EIF3L, EIF4EBP1, EMCN, EPAS1, EPHA5, EPHB1, ERBB4, ESRRG, ETNK2, EXOC6, EYA1, FAAP100, FABP5, FABP5P3, FAM13B, FAM81A, FBP2, FBXO32, FBXO40, FBXO48, FCN1, FCN2, FEM1C, FERMT2,
FGF13, FHOD1, FILIP1L, FKBP1A, FKBP1C, FLOT1, FLT1, FMOD, FNDC1, FNIP1, FOS, FOXD3, FOXG1, FOXO3, FSD2, FSHR, FSTL3, FYCO1, FZD2, G0S2, GAB3, GABRA1, GADD45B, GAMT, GAPDH,
GATA2, GATB, GATM, GDA, GFI1B, GJA4, GMPR, GNGT2, GOLIM4, GPR146, GPR157, GPR20, GPT2, GSE1, GSN, GSTT1, GUCY1A1, GULP1, HACD1, HAGHL, HAL, HDAC9, HHEX, HIF3A, HLX,
HNMT, HRAS, HRH3, HS3ST1, HS3ST5, HSPA2, HSPB1, HSPB3, HSPG2, HTR2C, IDH2, IGFBP7, IGSF9B, IL1RAP, IL34, IL6R, ILDR2, INPP5D, INSR, IP6K3, IPCEF1, IPO13, IQUB, IRF2, IRF2BP2,
ISLR, ISM2, ITGAD, ITIH5, ITSN2, JCAD, JMJD7-PLA2G4B, JPH1, JUN, KCNH2, KCNK2, KCNMA1, KIAA0040, KIAA1217, KIAA1755, KIAA1958, KIT, KLF15, KLF5, KLHDC3, KLHL21, KLHL3, KLHL30, KLHL41, KLHL42,
L1CAM, LAMA2, LAMA4, LAMB2, LCK, LCN8, LDB3, LDHD, LECT2, LGR6, LMO7, LMTK1, LNP1, LOX, LRCH1, LRP3, LRRC20, LRRC38, LRRC39, LRRC3C, LRRC58, LRRC66, LRRFIP1, LRRN4, LSMEM1,
LY86, MAMLD1, MAOA, MAP3K15, MAPKAPK2, MAPKAPK3, MAPKBP1, MBD2, MBL2, MCF2, MFAP3L, MFAP5, MICAL2, MICOS10-NBL1, MID2, MILR1, MISP, MKNK2, MLIP, MLXIP, MMP17, MNT, MOG, MPEG1, MPP4,
MSANTD3-TMEFF1, MSMP, MSRB3, MST1, MST1L, MTHFD2, MTR, MTSS1, MUC6, MXD4, MYBPH, MYCBPAP, MYCT1, MYH11, MYL1, MYO18A, MYO18B, MYO7B, MYOCD, MYORG, MYOZ1, MYPN, NAALAD2, NBL1, NCKAP5,
NDRG1, NEB, NEURL1, NFIC, NFIX, NFKBIA, NHSL2, NID1, NLRC5, NOS3, NRBP2, NT5C1A, NTM, NTN4, OBSCN, OCLN, OIT3, OLFML1, OLFML2A, OLFML2B, OSBP2, OSBPL1A, OTUD1, OVCH2, P2RX5,
P2RY14, P3H2, PABPC4, PACSIN3, PAPLN, PARP3, PCDH1, PCMTD1, PCOLCE, PDE4DIP, PDE6C, PDE8A, PDE8B, PDK2, PDK4, PDLIM5, PDXK, PEAR1, PECAM1, PFKM, PGM1, PHC3, PHETA2, PHLDB1, PHYH,
PIBF1, PIEZO1, PIK3R6, PKD1, PKNOX2, PLA1A, PLA2G4B, PLBD2, PLCL2, PLCXD1, PLD1, PLD3, PLEKHG1, PLEKHN1, PLIN4, PLN, PLPP3, PLPP7, PLXDC1, PLXNA4, PLXNB1, PLXND1, PMP22, PNRC1, PODXL,
POF1B, POPDC1, POPDC3, PPARGC1B, PPL, PPM1A, PPM1M, PPP1R12B, PPP1R3A, PRELP, PRKAA2, PRKAB2, PRKAR2B, PROS1, PRPS2, PRXL2C, PSMA5, PTGER3, PTGES, PTGES3L-AARSD1, PTPN21, RALY, RAMP2, RANBP3L, RAPGEF3,
RAPGEF5, RASD1, RASGEF1B, RASGRF2, RASL12, RASSF7, RBM20, RCSD1, RFESD, RGS2, RGS4, RGS5, RHOC, RIMBP2, RNF144B, RNF169, RNF217, RNF32, ROBO4, RPL23A, RPL27A, RPL28, RPL29, RPS29, RPS6KA5,
RREB1, RTKN, RUSC1, RUSC2, RXRA, RYR1, SALL4, SAMD4A, SCARF1, SCHIP1, SCMH1, SCN4A, SCN4B, SDR42E2, SELENOP, SEMA3B, SEMA3G, SERPINF1, SESN1, SESN2, SFTPA1, SFTPA2, SGCA, SGCB, SGCD,
SGCG, SGK1, SH2B2, SH3TC1, SHANK3, SHISA4, SIAH1, SIK1, SIM2, SLAMF8, SLC22A7, SLC25A29, SLC25A42, SLC25A47, SLC28A2, SLC2A12, SLC2A5, SLC2A9, SLC3A2, SLC43A2, SLC48A1, SLC4A7, SLC60A1, SLC6A6, SLC6A8,
SLC9A2, SLC9B2, SLCO2B1, SMARCD3, SMPD1, SMPX, SMTNL1, SNTA1, SNX21, SOX7, SP1, SPATA1, SPATA7, SPEN, SPON2, SPTB, SPTBN5, SRL, SRPK3, SSH2, SSPN, ST3GAL6, ST6GAL1, ST6GALNAC4, ST6GALNAC6,
STARD9, STAT6, STBD1, STIM1, STOM, STRIP2, STXBP1, STYX, SUSD4, SVEP1, SYNC, SYNE3, SYPL2, SYT10, TACC2, TAMALIN, TAPBP, TCEA3, TCF15, TCN2, TCP11L2, TEK, TEKT3, TENT5B, TENT5C,
TEX2, TEX264, TFCP2L1, TFEB, TGM2, TINAGL1, TLR5, TM6SF1, TMBIM1, TMCC2, TMEFF1, TMEM117, TMEM196, TMEM255B, TMEM38A, TMEM71, TMEM82, TMOD4, TNNC2, TNNI2, TNNT3, TNS1, TNS2, TOB1, TOMM40L,
TP53TG5, TPM1, TPM2, TPP1, TPPP, TPT1, TPT1P8, TRAF3IP3, TRDN, TRIM63, TRPC6, TRPV1, TRPV2, TSC22D3, TTC9, TTLL7, TTPA, TUBD1, TXLNB, TXNIP, UBAP1, UBE2G1, UCKL1, UQCC5, USP2,
USP25, USP28, USP44, VAMP1, VNN1, VRK3, VTN, VWA1, VWA3A, VWF, WDR74, WHAMM, WNT4, WWP1, XIRP1, XKRX, YPEL1, YTHDF3, ZBTB21, ZBTB7A, ZC2HC1A, ZFP36L2, ZNF106, ZNF366, ZNF395,
ZNF703

Study: PMC8526564
